Organism: Homo sapiens
Source: Harmonizome dataset GO Biological Process Annotations 2025
Set type: biological process
Association: gene-biological process associations from curated gene annotations
Measurement: association by literature curation

Genes (26):
CD40, CTPS1, PTPRC, CD40LG, MEF2C, BCL2, ELF4, CR2, PIK3CG, FLT3, CD70, RASGRP1, HSPD1, PCYT1A, TNFSF14, CD79A, MS4A1, HELLS, IFNB1, IL10, EBI3, MSN, EMP2, TNFRSF4, PPP3CB,
LMBR1L

Set: lymphocyte proliferation
The expansion of a lymphocyte population by cell division. (Gene Ontology, GO_0046651)
Link: http://amigo.geneontology.org/amigo/term/GO:0046651
